GO term: lymphocyte migration into lymphoid organs
Species: Sus scrofa
Database: Gene Ontology annotations
Description: The movement of a lymphocyte within the lymphatic system into lymphoid organs such as lymph nodes, spleen or Peyer's patches, and its subsequent positioning within defined functional compartments such as sites of cell activation by antigen.
Identifier: GO:0097021
Parent terms: is a lymphocyte migration
Child terms with annotated genes: lymphocyte migration into lymph node (2)
Aspect: biological process
Evidence codes: IEA electronic annotation

Genes annotated directly (3):
- ARTN (artemin): involved in, IEA
- GPR25 (G protein-coupled receptor 25): involved in, IEA
- CADM1 (cell adhesion molecule 1): involved in, IEA

Further genes annotated to more specific terms (2):
- WNK1 (WNK lysine deficient protein kinase 1)
- FUT4 (fucosyltransferase 4)
